GO term: ACG codon-amino acid adaptor activity
Species: Candida albicans SC5314
Database: Gene Ontology annotations
Description: A triplet codon-amino acid adaptor activity that recognizes an ACG codon.
Identifier: GO:0033440
Parent terms: is a triplet codon-amino acid adaptor activity
Aspect: molecular function
Evidence codes: ISM sequence model

Genes annotated directly (1):
- tT(CGU)1 (tRNA-Thr): enables, ISM PMID:9023104
